Organism: Xenopus tropicalis
Source: Gene Ontology annotations
Aspect: biological process
Evidence codes: IBA biological aspect of ancestor

Genes annotated directly: involved in, IBA (4):
tctn2, tctn1, cc2d2a, tmem107

GO term: protein localization to ciliary transition zone
A process in which a protein is transported to, or maintained in, a location within a ciliary transition zone.
Identifier: GO:1904491
Synonyms: protein localisation in ciliary transition zone; protein localisation to ciliary transition zone; protein localization in ciliary transition zone
Parent terms: is a protein localization to cilium
